Organism: Caenorhabditis elegans
Source: WormEnrichr
Each entry lists genes annotated to a Gene Ontology molecular function.

daf-3, blmp-1, hizr-1, lin-39, ceh-20 (enhancer binding (GO:0035326))
cgh-1, glh-4, chd-3, glh-1, glh-2, chl-1, C08F8.2 (helicase activity (GO:0004386))
unc-129, tig-3, tig-2, daf-7, dbl-1 (cytokine receptor binding (GO:0005126))
F37A4.2, inx-19, egg-4, cdc-48.3, rei-1, dnj-7, nsy-4, rei-2 (kinase inhibitor activity (GO:0019210))
png-1, ero-1, trx-1, trx-4, txdc-17, F56C11.3, dpy-11 (disulfide oxidoreductase activity (GO:0015036))
dpy-18, Y43F8B.19, C14E2.4, phy-4, phy-3, phy-2 (procollagen-proline dioxygenase activity (GO:0019798))
catp-1, catp-3, catp-2, nkb-1, nkb-2, nkb-3, eat-6, catp-4 (potassium-transporting ATPase activity (GO:0008556))
fat-4, fat-3, fat-2, fat-7, fat-6, fat-5 (acyl-CoA desaturase activity (GO:0016215))
larp-1, pab-2, sup-26, fox-1, pab-1, rnp-8, sut-2, exc-7 (poly-purine tract binding (GO:0070717))
sel-8, glp-1, hlh-4, utx-1, jmjd-3.3, jmjd-3.2, jmjd-3.1, mec-3 (transcriptional repressor activity, RNA polymerase II activating transcription factor binding (GO:0098811))
glr-8, glr-5, glr-6, glr-3, glr-4, glr-1 (transmitter-gated ion channel activity (GO:0022824))
K02F3.2, eat-4, vglu-2, vglu-3, glt-1 (acidic amino acid transmembrane transporter activity (GO:0015172))
hst-2, sul-1, hst-3.1, hst-6, hst-3.2 (heparan sulfate sulfotransferase activity (GO:0034483))
K02F3.12, laf-1, smrc-1, him-6, drr-2 (annealing activity (GO:0097617))
vha-16, mca-1, mca-2, pmr-1, sca-1, cua-1, mca-3, vha-11 (ATPase activity, coupled to transmembrane movement of ions, phosphorylative mechanism (GO:0015662))
mig-23, apy-1, ndx-6, ntp-1, ZK563.7, uda-1 (nucleoside-diphosphatase activity (GO:0017110))
msh-2, com-1, wrn-1, gen-1, xpg-1, rad-51, him-6, msh-6 (DNA secondary structure binding (GO:0000217))
slc-25A10, K02F3.2, B0285.6, nac-1, nac-3, nac-2 (C4-dicarboxylate transmembrane transporter activity (GO:0015556))
pdi-2, pdi-1, pdi-3, ate-1, F22F7.7, pcs-1 (transferase activity, transferring amino-acyl groups (GO:0016755))
smf-3, smf-2, nkcc-1, smf-1, B0303.11 (metal ion transmembrane transporter activity (GO:0046873))
kcc-3, nkcc-1, F10E7.9, B0303.11, T04B8.5, kcc-1, kcc-2 (symporter activity (GO:0015293))
tax-4, cng-2, cng-3, cng-1, che-6, tax-2 (intracellular cyclic nucleotide activated cation channel activity (GO:0005221))
tax-4, cng-2, cng-3, cng-1, che-6, tax-2 (cyclic nucleotide binding (GO:0030551))
zfp-1, rbr-2, jmjd-2, cec-4, rrp-8, msh-6 (methylation-dependent protein binding (GO:0140034))
pot-1, pot-2, mre-11, rpa-1, rad-50 (sequence-specific single stranded DNA binding (GO:0098847))
ltah-1.2, ltah-1.1, ceeh-1, ceeh-2, M176.4 (ether hydrolase activity (GO:0016803))
sucl-1, sucl-2, clpf-1, nol-9, F21D5.5, ndk-1, Y48G8AL.15 (nucleobase-containing compound kinase activity (GO:0019205))
pde-6, kin-2, pde-5, pde-1, pde-4 (3',5'-cyclic-nucleotide phosphodiesterase activity (GO:0004114))
F09E5.3, spl-1, C14H10.3, aldo-2, aldo-1, spl-3, spl-2 (aldehyde-lyase activity (GO:0016832))
acaa-2, kat-1, hadb-1, daf-22, T02G5.7 (C-acyltransferase activity (GO:0016408))
pgs-1, cept-2, ept-1, cept-1, pisy-1 (CDP-alcohol phosphatidyltransferase activity (GO:0017169))
hpo-13, R08F11.1, klo-2, klo-1, R03E9.2, mogs-1 (glucosidase activity (GO:0015926))
qdpr-1, K07E3.4, dao-3, C25G4.2, mthf-1, alh-6, dhfr-1 (oxidoreductase activity, acting on the CH-NH group of donors, NAD or NADP as acceptor (GO:0016646))
R07E4.3, isp-1, T27E9.2, ucr-11, T02H6.11, C14B9.10, F45H10.2 (oxidoreductase activity, acting on diphenols and related substances as donors, cytochrome as acceptor (GO:0016681))
kcc-3, nkcc-1, F10E7.9, B0303.11, T04B8.5, kcc-1, kcc-2 (cation:chloride symporter activity (GO:0015377))
gpap-1, F25B5.3, ntfc-1, Y10G11A.1, bpnt-1 (nucleotidase activity (GO:0008252))
acox-1.5, acox-1.4, acox-1.6, acox-1.1, acox-1.3, acox-1.2, acox-3 (oxidoreductase activity, acting on the CH-CH group of donors, oxygen as acceptor (GO:0016634))
Y32F6A.5, ctsa-1.2, ctsa-3.1, ctsa-1.1, ctsa-4.1, ctsa-2, Y16B4A.2, ctsa-3.2 (serine-type exopeptidase activity (GO:0070008))
C05C8.7, ZK632.4, tpi-1, rpia-1, C01G10.9, gpi-1 (intramolecular oxidoreductase activity, interconverting aldoses and ketoses (GO:0016861))
ostb-1, ostd-1, stt-3, ZK686.3, ribo-1 (oligosaccharyl transferase activity (GO:0004576))

Collection: GO Molecular Function 2018
